Organism: Homo sapiens
Source: DIANA-TarBase v9

Targets supported by HITS-CLIP (208):
ISOC1, IPO5, DKK1, DDX56, YTHDC1, ARPP19, PIKFYVE, INHBB, VDAC2, SACK1H, GPAT4, DLAT, RAB3D, ITPR3, PPP1CC, SPATA20, MBNL2, MBOAT7, EEF2, ACAP2, ZBED8, PPIC, MOB4, MTA2, ATP11B,
ITSN2, CCNT2, CUL4B, KNTC1, HIPK1, MYBL2, DRAM2, NOL4L, HECTD2, B3GALNT1, SMURF1, PPP1CB, TUBE1, PHF21A, DYRK2, EIF1, HLTF, QSER1, SNTB2, HNRNPLL, CBX3, STT3B, PIK3CB, HARS1, IREB2,
AP3M1, CNOT4, SSRP1, USP32, NSD3, MSL2, HECTD1, CBL, ATG5, DNAAF2, CLTC, SEC23IP, ARL6IP1, TNKS2, MGAT2, LPGAT1, NAA15, ADAMTS19, MRPS35, UBR5, CNOT1, TAF5L, CAND1, ZSWIM6, MPZL2,
ETFA, ATP5MK, SMNDC1, ATP5F1A, SEC24C, KIF18A, ASXL2, STARD10, PPP6R3, COX6A1, GAB1, LTAP1, TRIM8, PHKA1, BRPF3, KRT18, NR2C1, HELZ, CSDE1, DICER1, XIAP, RAB5B, ABCB6, SRSF1, TPR,
PURB, DCAF6, LEMD3, HERC1, RBSN, AKIRIN2, LTN1, FSAF1, EPB41L5, KATNBL1, UBR4, SART3, PTPN1, MESD, SRSF11, BAZ2B, SIAH1, CSNK2B, IRF2BPL, WDR26, BPNT2, ADK, USP42, ANKRD17, PARP4,
HAPSTR1, PKP4, PIBF1, MEX3D, PRPF40A, UQCC1, PEX1, TMEM248, GALNT7, SNRNP200, POLA1, SOCS5, H3C7, NT5DC1, PAK2, PEDS1, MAPK6, USP15, PRICKLE2, MCPH1, APPBP2, MACF1, MAPK14, HSPE1-MOB4, ST7,
NFIB, TMED2, GSR, MYOF, CHD1, USP7, TENM3, UBAP2L, ENSG00000256500, ZFC3H1, HES1, MEF2A, IMMT, CHD9, OGA, KIF5B, ENSG00000266086, SBDS, CFAP20, ZNF644, SET, PPM1D, ZCCHC10, RC3H2, FRMD6,
ENSG00000284820, KDM2B, MT-CO1, TFG, XPO1, MEX3B, GBF1, SRP72, CCDC90B, MAT2A, PSMB4, TPT1, WEE1, RPLP0, AVL9, KCNN4, ATP6V0D1, SPIN1, RNF220, RSPRY1, SNW1, WAPL, ARFIP1, GNPTAB, GFM1,
ISCU, OGDHL, ARID2, UBE4A, CFL2, PHTF2, RPS5, NUP37

microRNA: hsa-miR-5094
